Organism: Mus musculus
Source: Enrichr library MGI Mammalian Phenotype Level 4 2024
Set type: genes associated with a phenotype
Resource: http://www.informatics.jax.org/

Genes (160):
Acvr1 Agrn Aifm1 Ankfy1 Ap3d1 App Arhgap10 Arx Atl1 Atp1a3 Atp7a Barx2 Bdnf Brca2 Cacna1a Cacna1c Cacna1e Cacna2d2 Cacnb4 Cdh23 Cdo1 Cep55 Cfap276 Chd6 Chd7
Clcn3 Cln8 Cntn1 Cpe Cplx2 Ctsf Dbnl Dmd Dnase1l2 Dnm1 Dst Egr2 En2 Enpp1 Eps8 Fam20c Fbn2 Fgf14 Fig4 Flnb Foxp2 Fxr2 Gabrb3 Gch1 Gemin4
Gigyf2 Glra1 Glrb Gnao1 Gnas Gria2 Grid2 Grin1 Grin3b Grm2 Hax1 Hexb Hip1 Hipk2 Hnrnph2 Hnrnpu Hprt1 Hspa4 Htt Igf2r Immt Kcne1 Kcnip3 Kcnj10 Kcnj11
Kcnj6 Kcnma1 Kcnq1 Kif14 Kmt2d L1cam Lama2 Lamb1 Limk1 Tbx1 Ltn1 Mbd5 Mc3r Mdga2 Mecp2 Med25 Mplkip Psap Mtm1 Musk Myo15a Myo5a Nab2 Ndrg1 Ndufs4
Nhlh2 Nkx6-1 Nos2 Notch3 Npc1 Nr4a2 Nrep Ntf3 Oca2 Olfm2 Otop1 Otx2 Park7 Pex2 Pla2g6 Plod1 Pnpla1 Pou4f3 Prrt2 Pmp22 Rad23b Rasd2 Reln Rnd3 Rora
Rorb Scn8a Scyl1 Selenop Serpine2 Serpini1 Setx Shank2 Shank3 Slc12a5 Slc17a6 Slc18a2 Slc2a1 Slc33a1 Snap25 Sobp Sod2 Spart Src Srgap3 Syngap1 Syt2 Tardbp Tmc1 Tmem106b
Tpp1 Trim72 Tubb4a Ube3a Usp14 Vamp2 Vangl2 Vegfa Washc4 Wwox

Set: Abnormal Motor Capabilities/Coordination/Movement MP:0002066
